# L-pipecolate oxidase activity

Organism: Homo sapiens
Source: Gene Ontology annotations
Aspect: molecular function
Evidence codes: IBA biological aspect of ancestor; IDA direct assay; IEA electronic annotation; NAS non-traceable author statement; TAS traceable author statement

Catalysis of the reaction: L-pipecolate + O2 = 2,3,4,5-tetrahydropyridine-2-carboxylate + H2O2 + H+. Delta1-piperideine-6-carboxylate is also known as 2,3,4,5-tetrahydropyridine-2-carboxylate.

Genes annotated directly (1):
- PIPOX (pipecolic acid and sarcosine oxidase): enables, IDA PMID:10642506; NAS PMID:10772957; TAS; IEA; 1 more

Identifier: GO:0050031
Parent terms: is a oxidoreductase activity, acting on the CH-NH group of donors, oxygen as acceptor
